NONHSAG054597
Homo sapiens, miEAA, NPInter mature

microRNAs (6):
hsa-miR-6884-5p hsa-miR-1306-3p hsa-miR-4644 hsa-miR-185-3p hsa-miR-485-3p hsa-miR-4306
